Set: GOBP_POSITIVE_REGULATION_OF_CELLULAR_COMPONENT_BIOGENESIS
Species: Homo sapiens
Database: MSigDB 2026.2.Hs, GO biological process
Description: positive regulation of cellular component biogenesis
Exact source: GO:0044089

Members (478):
P2RY12, CDC42EP5, TRABD2A, TPPP2, GPR65, FNIP2, ERCC1, SLX4, ATM, MPP7, LIMA1, SYNPO, BECN1, SORBS3, FNBP1L, PLEKHM1, WASHC1, PRKCE, OCLN, LRRC4C, LMOD1, CCL24, SEPTIN9, CYFIP1, GBP5,
CD47, APOE, TAPT1, PLCE1, CDK2, TPR, WRAP73, CDC42, ACTR3, CASP1, PLEK2, CARMIL1, PSRC1, PAN3, CHGA, RHOC, SH3PXD2B, GSK3B, AVIL, EPS8L3, ST8SIA2, IL5, PSMC6, CDC42EP3, DLG4,
REDIC1, FMR1, EPS8L2, CLDN1, CPAP, BDNF, SEMA4A, SLITRK2, PYCARD, G3BP2, CNTNAP2, PPP2CA, RHOQ, HAP1, CCL21, EIF4G1, NUP62, CFL1, DDX3X, HYAL1, FHOD3, WASF2, CLRN1, CXCL13, HRG,
ZDHHC5, ARHGEF10, CD36, SLX1B, VPS4A, PDE4DIP, PRKD1, NDRG4, EPHA2, SDCBP, ADNP, ISG15, CDK5R1, STUB1, IRX3, CAND1, SNX7, ANKRD53, ALOX15, IL1RAP, RAC1, STAM, PPM1F, CAV1, AUTS2,
SAXO1, TRIM32, TNIK, TPPP3, HTT, SLAIN1, PLEK, WNT4, STAU2, MAPK15, OR6A2, TRIM65, ATR, MARK4, ANKRD28, IL1RAPL1, MMP3, NCKAP1, DPYSL3, BBS4, PIEZO1, RALA, PPM1E, RAPGEF2, ACVRL1,
TFRC, CLU, SUMO1, CRB3, ANLN, SYNPO2, DLG5, GNAS, FES, USP33, ARPC2, EPHB1, CLSTN3, CREB1, MAPRE1, ATP13A2, NF2, PIP4K2B, NEURL1, HAS3, BRCC3, LATS2, HIP1R, CDK5RAP2, AMOT,
STMP1, FCHSD1, FUZ, BID, SRPX2, LPAR1, TAC1, MAP1B, ARL2, TGFBR1, KIT, CSF3, VSTM5, ATG2A, TP53, RACK1, PTK2B, ZMYND8, SASS6, PAN2, BAX, ARAP1, SLITRK1, CROCC, MAP4K4,
VIL1, TOGARAM1, CSF2, VPS4B, RAPGEF6, SKA1, MSTN, PIP4K2A, LIMK1, IFT20, RABL3, PTPN22, HRK, NPHP4, DHX33, SKAP1, SEMA4D, CNOT2, NCKAP1L, CUX2, TRABD2B, CCL11, WASL, SMAD4, TBX5,
RBX1, NCK2, ITGB1BP1, ABI2, NPHP1, PDCD6IP, PXN, TMEM216, SYK, DEF8, GPM6A, KCTD10, IFT88, WASHC2C, TEK, RHOA, COBL, LIMCH1, PFN2, LRRC4B, MTSS1, SNX18, MNS1, MMP1, CCL26,
VCP, AGT, P2RX7, FHOD1, RAB7A, NDEL1, RAP2A, SWAP70, LRSAM1, TERF1, BAIAP2, CDC42EP1, PSMC5, APOA1, RPS3, HCK, C15orf62, MIR27B, HSP90AA1, TWF2, ENTR1, STK26, SDC1, PALM, ARMCX5-GPRASP2,
ARHGEF10L, CDH17, G3BP1, TESK1, SFRP1, CEP295, CNOT6L, TLR6, ICE1, IFNG, EPS8, CARMIL2, GPRASP3, TSLIG3A, EPHB2, HSPA1A, EFNA5, BIN1, ARF6, KDR, SUB1, NUMA1, PTPRJ, GBP2, CLDN5,
PTK2, DAB2IP, FERMT1, NLGN1, SERPINF2, CDKL5, WDR45, EEF2K, CDH5, MAPT, RAC2, MARCHF5, WNT1, HGS, UNC13B, BMF, CCDC88A, FERMT2, ACE2, FNIP1, WIPI1, SPIDR, SH3GLB1, DYNC1H1, CCL19,
F2RL1, EVL, TENM1, HSPA1B, CX3CL1, STX18, NLGN3, SDC4, SLF2, CDC42EP4, NRG1, ARHGAP35, SNF8, VASP, MYO3B, EPHB3, PLPPR5, BIK, SLITRK3, USP16, DOCK11, MIEN1, FER, SLITRK6, ABL1,
SYNPO2L, CHEK2, TACR1, IQSEC2, HDAC6, AKIRIN1, PLK4, GDF2, RAB11FIP3, CEP120, CKAP5, SNX30, CUL3, PINK1, ABCA1, SNCA, LMOD2, BTK, LATS1, CLIP1, APC, ADCY7, PLCG2, PIK3CA, S100A10,
CNOT1, TGFB3, TIRAP, CRBN, SLITRK5, DCTN1, SRC, TLR9, BCL2L11, RAB3GAP2, RAP1B, CLSTN2, CTTN, SLF1, PARK7, AMBRA1, SEPTIN7, EMILIN1, THY1, RALB, MYOC, MECP2, TLR4, CNOT6, BBC3,
PFN3, BRK1, SLX1A, ROCK1, AJUBA, STIL, CAV3, KCNK6, MYD88, CCR7, SMPD3, GIT1, NRP1, STXBP1, THBS2, FSCN1, MAVS, ABCA3, NAV3, TAL1, BMP7, PIK3R1, OXT, RASIP1, COL16A1,
CEP135, TSC1, TGFB1, ZMYND10, SPAG5, ARHGEF15, BAIAP2L2, RAB3GAP1, MAPK8, ZDHHC1, SLAIN2, USP50, DRG1, CAPRIN1, BAK1, CRACD, TENM2, CHMP2A, TSG101, SMAD3, DSG3, NLGN2, BAIAP2L1, GHRL, EPHA1,
RIPOR2, AKAP9, SNX9, PAK1, EPS8L1, PRKCA, TPPP, CLSTN1, PIP4K2C, NRXN1, CLEC7A, CASR, SLITRK4, RGCC, CCDC15, TPM1, PTPRD, IL17A, TTBK1, SNX4, LGALS3, MOAP1, RAPGEF3, TNF, KCTD17,
PPP1R35, POC1B, CLASP1, UBAP2L, ACTR2, FLNA, MED25, FCHSD2, PFN1, MYO3A, ROCK2, POPDC1, GNL3L, CDC42EP2, ELAPOR1, WNT7A, HRAS, CCN2, GPSM2, GRID2, NCK1, NEK7, VEGFA, BAG4, SYNDIG1,
CCP110, AGRN, ATG5
